NONHSAG023785
Homo sapiens, miEAA, NPInter mature

microRNAs (4):
hsa-miR-500b-5p, hsa-miR-129-5p, hsa-miR-382-5p, hsa-miR-362-5p
